microRNA set: APOBEC3B
Species: Homo sapiens
Database: miEAA, miRTarBase mature

microRNAs (1):
- hsa-miR-193b-3p
